Potential penetration (PP)
Therapeutic Target Database, literature-reported target



Drugs by highest clinical status
Investigative: PIROTIODECANE (modulator)
